# spinocerebellar ataxia 31

Organism: Xenopus laevis
Source: Alliance of Genome Resources disease annotations
Evidence codes: IEA electronic annotation

An autosomal dominant cerebellar ataxia that is characterized by late-onset ataxia, dysarthria and horizontal nystagmus, has material basis in repeat expansion mutation in the BEAN1 gene.

Associated genes (2):
- tardbp.L (TAR DNA binding protein L homeolog): implicated via orthology, IEA based on TARDBP (Hsa)
- tardbp.S (TAR DNA binding protein S homeolog): implicated via orthology, IEA based on TARDBP (Hsa)

Identifier: DOID:0050980
Synonyms: SCA31; spinocerebellar ataxia, 16q22-linked; spinocerebellar ataxia type 31
Parent terms: is a autosomal dominant cerebellar ataxia
